Disease: acute leukemia
Species: Rattus norvegicus
Database: Rat Genome Database disease ontology annotations
Description: A lymphoid leukemia that occurs when a hematopoietic stem cell undergoes malignant transformation into a primitive, undifferentiated cell with abnormal longevity producing large numbers of white blood cells to be produced and enter the blood stream.
Identifier: DOID:12603
Synonyms: stem cell leukaemia; stem cell leukemia
Parent terms: is a lymphoid leukemia
Child terms with annotated genes: acute lymphoblastic leukemia (271); acute biphenotypic leukemia (2)
Evidence codes: ISO sequence orthology

Genes annotated directly (1):
- Ercc2 (ERCC excision repair 2, TFIIH core complex helicase subunit): ISO from ClinVar PMID:15982307

Further genes annotated to more specific terms (272):
Hdac1 Arnt Ctcf Dux4 Cyp1b1 Nup214 Btk Ptpn2 Bcl11b Smarca4 Mycn Tlx1 RT1-Ba Foxp3 Idh1 Rbl2 Cnot3 Cyba Dkc1 Nt5c2 Tm9sf2 Notch3 F3 Icam1 Ikzf2
Ccnd1 Mir145 Jak3 Cyp2d4 Kdm2b Hnrnpa2b1 Rpl11 Tfrc Nras Mir143 Hoxd4 Abl1 Abo Cspg4 Gpr183 Tcf3 Lef1 Cd163 Palb2 Vdr Il1rn Birc5 Cyp1a1 Cd68 Aicda
Ptgs2 Mga Farp2 Qpct Prkcb Sf3b1 Pdgfra Tal1 Gstm1 Ehmt1 Bcl11a Gata2 Il10 Kdm6a RT1-Bb P2rx7 Tnfsf13 Cyp2b3 Brd2 Ppp2r5c Tyr Ahr Bcl10 Dntt Tes
Cd28 Stk11 Prdm14 Topbp1 Cdkn2a Gh1 Ikzf1 Fyn Gstt1 Casp8 Lmo1 Mtor Rhog Bcr Tpmt Ezh2 Cpeb1 Ercc1 Nsun2 Tert Dpyd Atm Fh Tnf Itga4
Crlf2 Tyms Fga Etv6 Tnfrsf10b Ptpn11 Dot1l Myb Cntn2 Lmo2 Uty Ido1 Ccr7 Il1b Pax5 Pmaip1 Csnk2a1 Cd80 Rpl5 Csnk1a1 Hk1 Arid5b Cd46 Hfe Cast
Il1a Pten Cfb Thbd Prkd2 Gstp1 Hlf Gfi1b Il6 Phf6 Mefv Cyp1a2 Cd274 Akr1c3 Dnmt3b Mthfr Pon1 Cd40lg Clec2m H1f2 Vav1 Tnfsf8 Vpreb1a Irf4 Crebbp
Tdo2 Zeb2 Eng Ercc4 Gsr Tcn2 Terf2 Runx1 Itpa Kdm3b Ikzf3 Abcg2 Nat2 Erg Bcl2l1 Fbxw7 Tcl1a Bmpr1a Tal2 Cebpe Jak1 Hmga1 Bmf Tfpi Ccn2
Dnmt3a Fas Slc19a1 Ms4a1 Xrcc1 Cxcr4 Tyk2 Lyl1 Cd86 Ccdc50 Bcl2 F13a1 Cd79b Nup98 Abcb1a Bmp6 Hck Nbn Notch1 Pramex1 Tp73 Mtr Ccnd3 Gata3 Il2
Msh6 Il7r Tp53 Ctla4 Csf3 Il5 Plcg2 Csnk2b Bax Stat5b Stat5a Cd40 Ifna1 Snrpe Myc Fpgs Atrx Ehmt2 Gnas Nos3 Stat1 Ephx1 Sufu Ttc12 Tnfrsf11a
Acoxl Cbl Icos Card11 Nf1 Irf8 Ccr4 Atf7ip Plcg1 Gpi Rb1 Uqcrh Nqo1 Cd5 Stat3 Gnb1 Kras Pag1 Dhfr Pecam1 Il4 Il19 Gpx1 Apoe Rnf20
Kmt2a Isx Rpl10 Polb Hdac2 Tnfsf11 Cdkn2a_v2 Zfp36l2 Nsd2 Spi1 Cdk6 Hdac4 Abcc2 Cdkn2a_v1 Mtrr Cyp2c79 Ifng Cyp2e1 Sp140 Wt1 Flt3 Cyp3a9
